Neointima
Homo sapiens, Harmonizome dataset DisGeNET Gene-Disease Associations

A new or thickened layer of arterial intima formed especially on a prosthesis or in atherosclerosis by migration and proliferation of cells from the media. (BRENDA Tissue and Enzyme Source Ontology, BTO_0003359)

Link: https://www.disgenet.org/browser/0/1/0/C2936380
Set type: disease
Association: gene-disease associations curated from genetic association studies
Measurement: genetic association by data aggregation from genome-wide association and other genetic association studies

Genes (40):
AGT APOE ATP7A AXL BECN1 CYBB DRD4 ECE1 ERBB4 F3 FGF2 FGFR1 FLT1 GAS6 HMOX1 KLF5 LGALS3 MAP3K5 MMP2 MMP9 MYB NQO2 NRG1 PAK1 PARP1
PCNA PDGFB PDGFRA PDGFRB PTK2B PTPRC S1PR1 SELP SERPINE1 SMN1 SMN2 SSH1 STAT4 TFPI YY1
